Organism: Mus musculus
Source: Gene Ontology annotations
Aspect: biological process
Evidence codes: IEA electronic annotation; IMP mutant phenotype; ISO sequence orthology

Genes annotated directly (4):
- Agt (angiotensinogen): acts upstream of or within, IMP PMID:9557921
- Ecrg4 (ECRG4 augurin precursor): involved in, ISO
- Npff (neuropeptide FF-amide peptide precursor): involved in, ISO; IEA
- Trpv4 (transient receptor potential cation channel, subfamily V, member 4): acts upstream of or within, IMP PMID:12777254

GO term: vasopressin secretion
The regulated release of vasopressin from secretory granules into the blood.
Identifier: GO:0030103
Parent terms: is a peptide hormone secretion
